collagen-activated tyrosine kinase receptor signaling pathway
Xenopus laevis, Gene Ontology annotations

The series of molecular signals initiated by collagen binding to its receptor on the surface of a target cell where the receptor possesses tyrosine kinase activity, and ending with the regulation of a downstream cellular process, e.g. transcription.

Identifier: GO:0038063
Synonyms: collagen-activated RTK signaling pathway; collagen-activated tyrosine kinase receptor signalling pathway
Parent terms: is a cell surface receptor protein tyrosine kinase signaling pathway; is a collagen-activated signaling pathway
Aspect: biological process
Evidence codes: IEA electronic annotation

Genes annotated directly (2):
- ddr1.L (discoidin domain receptor tyrosine kinase 1 L homeolog): acts upstream of or within, IEA
- ddr1.S (discoidin domain receptor tyrosine kinase 1 S homeolog): acts upstream of or within, IEA
